Organism: Rattus norvegicus
Source: miEAA, GO Annotations indirect mature

microRNAs (4):
- rno-miR-1-3p
- rno-miR-15b-5p
- rno-miR-16-5p
- rno-miR-34a-5p

microRNA set: regulation of glycoprotein biosynthetic process (GO:0010559)
